PC(20:4(8Z,11Z,14Z,17Z)/22:0)
Homo sapiens, Harmonizome dataset HMDB Metabolites of Enzymes

Link: http://www.hmdb.ca/metabolites/HMDB08479
Set type: metabolite
Association: protein-metabolite associations by manual literature curation
Measurement: association by literature curation

Genes (77):
ABCB4 APOA5 ARFGAP1 ATP10A ATP10B ATP10D ATP11A ATP11B ATP11C ATP8A1 ATP8A2 ATP8B1 ATP8B2 ATP8B3 ATP8B4 ATP9A BDH1 CEPT1 CHKA CHPT1 CLC LCAT LPCAT1 LPCAT2 LPCAT3
LRAT LYPLA1 LYPLA2 MOGAT2 PCTP PCYT1A PCYT1B PEBP1 PEBP4 PEMT PITPNA PITPNB PITPNM1 PITPNM2 PITPNM3 PLA2G10 PLA2G12A PLA2G12B PLA2G15 PLA2G1B PLA2G2A PLA2G2C PLA2G2D PLA2G2E PLA2G2F
PLA2G3 PLA2G4A PLA2G4B PLA2G4C PLA2G4D PLA2G4E PLA2G4F PLA2G5 PLA2G6 PLB1 PLCD3 PLD1 PLD2 PLD3 PLD4 PLD6 PLSCR1 PLSCR2 PLSCR3 PLSCR4 PLSCR5 PLTP PNPLA6 PTDSS1 SCGB1A1
SGMS1 SGMS2
